Organism: Homo sapiens
Source: Harmonizome dataset Pathway Commons Protein-Protein Interactions
Set type: interacting protein
Association: protein-protein associations from low-throughput or high-throughput protein-protein interaction data
Measurement: association by data aggregation

Genes (83):
ACSL3, ANKHD1, ATP6V1F, ATP6V1H, AZGP1, CBLIF, CCDC47, CDIPT, CLPTM1, CLPTM1L, CNNM3, CSNK2A1, DBT, DDOST, EIF3C, FARSA, FASTKD5, FKBP8, FLOT1, GLMN, GNA11, GNA12, GNA13, GNA14, GNA15,
GNAI1, GNAI2, GNAI3, GNAO1, GNAQ, GNAZ, GOLT1B, HM13, IRAK1, LPGAT1, LTN1, MBOAT7, MCU, MRPL17, NDUFAF3, NDUFB9, NPC1, NPM1, PDCD6IP, PDHX, PGRMC2, PIGN, PUF60, RAVER1, RPS7,
S1PR1, S1PR2, S1PR3, S1PR4, S1PR5, SAFB, SCAMP3, SEC61A1, SEL1L, SGPL1, SLC39A14, SPNS1, STING1, STT3A, STT3B, STX4, SURF1, SURF4, TBK1, TCN1, TCN2, TM9SF2, TM9SF3, TMCO1, TMEM259,
TMOD2, TMX2, TRAF3, UBC, UNC93B1, VDAC3, YIPF3, YIPF5

Gene list: ABCC1
ATP-binding cassette, sub-family C (CFTR/MRP), member 1. The protein encoded by this gene is a member of the superfamily of ATP-binding cassette (ABC) transporters. ABC proteins transport various molecules across extra-and intra-cellular membranes. ABC genes are divided into seven distinct subfamilies (ABC1, MDR/TAP, MRP, ALD, OABP, GCN20, White). This full transporter is a member of the MRP subfamily which is involved in multi-drug resistance. This protein functions as a multispecific organic anion transporter, with oxidized glutatione, cysteinyl leukotrienes, and activated aflatoxin B1 as substrates. This protein also transports glucuronides and sulfate conjugates of steroid hormones and bile salts. Alternatively spliced variants of this gene have been described but their full-length nature is unknown. [provided by RefSeq, Apr 2012] (NCBI Entrez Gene Database, 4363)
Link: http://www.ncbi.nlm.nih.gov/gene/4363
